chemical compound accumulation: absent (myo-inositol hexakisphosphate)
Saccharomyces cerevisiae S288C, Saccharomyces Genome Database phenotype annotations

Parent terms: is a chemical compound accumulation: absent

Genes whose perturbation gives this phenotype (1):
- PLC1 (phosphatidylinositol phospholipase C): null, classical genetics PMID:14625296
